Organism: Homo sapiens
Source: Enrichr library Virus-Host PPI P-HIPSTer 2020
Set type: human proteins that interact, or are predicted to interact, with a virus or viral protein
Resource: http://phipster.org/

Genes (51):
- APP (amyloid beta precursor protein)
- ARHGEF11 (Rho guanine nucleotide exchange factor 11)
- ARHGEF4 (Rho guanine nucleotide exchange factor 4)
- ARRB2 (arrestin beta 2)
- B2M (beta-2-microglobulin)
- BAG3 (BAG cochaperone 3)
- BRCA1 (BRCA1 DNA repair associated)
- CD8A (CD8 subunit alpha)
- CTNNB1 (catenin beta 1)
- DAAM1 (dishevelled associated activator of morphogenesis 1)
- DIAPH1 (diaphanous related formin 1)
- DIDO1 (death inducer-obliterator 1)
- DOT1L (DOT1 like histone lysine methyltransferase)
- EGFR (epidermal growth factor receptor)
- ELAVL1 (ELAV like RNA binding protein 1)
- ENAH (ENAH actin regulator)
- EP300 (EP300 lysine acetyltransferase)
- ESR1 (estrogen receptor 1)
- EVL (Enah/Vasp-like)
- EZR (ezrin)
- FASLG (Fas ligand)
- FBXO11 (F-box protein 11)
- FMNL1 (formin like 1)
- FN1 (fibronectin 1)
- GRB2 (growth factor receptor bound protein 2)
- GSK3B (glycogen synthase kinase 3 beta)
- HSP90AA1 (heat shock protein 90 alpha family class A member 1)
- HSP90AB1 (heat shock protein 90 alpha family class B member 1)
- HSPA5 (heat shock protein family A (Hsp70) member 5)
- ITGA4 (integrin subunit alpha 4)
- LILRB1 (leukocyte immunoglobulin like receptor B1)
- MEX3C (mex-3 RNA binding family member C)
- MSN (moesin)
- NPM1 (nucleophosmin 1)
- PDE4D (phosphodiesterase 4D)
- PFAS (phosphoribosylformylglycinamidine synthase)
- RAPH1 (Ras association (RalGDS/AF-6) and pleckstrin homology domains 1)
- RBM15 (RNA binding motif protein 15)
- SQSTM1 (sequestosome 1)
- SRC (SRC proto-oncogene, non-receptor tyrosine kinase)
- SRPK2 (SRSF protein kinase 2)
- STAT1 (signal transducer and activator of transcription 1)
- STAT3 (signal transducer and activator of transcription 3)
- SUMO2 (small ubiquitin like modifier 2)
- TARS1 (threonyl-tRNA synthetase 1)
- TP53 (tumor protein p53)
- TRIB3 (tribbles pseudokinase 3)
- VARS1 (valyl-tRNA synthetase 1)
- VCAM1 (vascular cell adhesion molecule 1)
- WASF1 (WASP family member 1)
- YLPM1 (YLP motif containing 1)

Set: Norovirus Hu/GII/20469/2010/VNM protein p48 (gene: POL)
